MP_DECREASED_ADIPOCYTE_GLUCOSE_UPTAKE
Mus musculus, MSigDB 2026.2.Mm, Mammalian Phenotype Ontology

reduced ability of adipocytes to take in glucose

Exact source: MP:0030017

Members (20):
Abhd15 Akt2 Ank2 C2cd5 Cd36 Cebpa Col5a3 Foxk2 Ins2 Mad2l1bp Pik3r1 Plin5 Serpina3c Sesn2 Sik2 Slc2a4 Steap4 Tbc1d4 Tnks2 Trarg1
